Organism: Homo sapiens
Source: ChEA3 tissue library, osteoblast
Content: genes co-expressed with the factor in samples of this tissue

Co-expressed genes (299):
BCL2, OLFML3, KLHL42, MMP16, SEZ6L, PPFIA2, EDA, OSBPL6, EDNRA, NUDT10, GUF1, DIP2C, TMEM268, BNIP3P17, BMPR1B, ARHGAP42, TGFB3, BEND3, OTUD7A, STAG1, JAK2, IL18R1, DOCK4, TSEN15, PTGDR,
TMEM169, DCLK1, GAREM1, GTF2F2P1, XYLT1, ZNF507, PLBD1, SOX6, RAB23, LURAP1L, SNAI2, TMEM92, ADCY1, AP1AR, NAA50, PXK, SLIT2, LRRCC1, KCTD15, FGFRL1, AGTPBP1, GUCY2C, ADAMTS2, RP11-874G11.1, KITLG,
ID4, HS6ST1, KPNA3, COL5A3, FAM78B, SH3PXD2B, EYA2, PIP4K2A, EN1, AKAP1, CNTN6, SLC25A15, ELN, MICALL1, BLTP3A, TEX36, POGK, UTP20, PIGM, PANK3, MEX3B, AFF2, PIGW, ADAM22, TRPC3,
PDE8A, MAP3K3, SYT6, ARPC5, STK17A, AKT3, KAT14, GLIPR2, PBRM1, B3GLCT, SLC18A2, TFCP2, ENOX2, ENAH, PARN, MED1, THSD4, SPECC1L, VSTM4, MTHFD2, SDC2, SNTG2, MAPK1, DLX5, PLCB1,
JAG1, KDM1B, SLC1A4, HES1, NBN, GRP, GPR161, CRISPLD2, GUCY1B1, FGFR3, ERFE, ALCAM, QSER1, CXXC5, SLAIN2, HTR7, NECTIN1, PRR5L, ADAM12, TNPO3, ZNF469, CTD-2666L21.1, IVNS1ABP, IDE, PRKAR2A,
PABIR1, RP11-989E6.13, ACACA, HEY2, JADE3, EPRS1, CREB3L1, ACVR1, SNAP91, PKP1, TTL, BPGM, CCN4, QNG1, FABP3, CCNY, HOMER2, EMILIN2, SARS1, RAB11FIP2, ROCK2, HYCC1, CDC42SE2, SEPTIN11, DPY19L2P5,
TMOD2, NUDT11, KALRN, KLF6, LRRC58, CEP41, CLCN4, DR1, OPCML, ZNF214, ZFP69, KAZN, DGKI, KIAA1217, SETMAR, RP11-815J4.6, KRT75, PJA1, CPNE8, MAP1B, EPC2, PURB, LINC02693, LTC4S, MTMR9,
CCDC102B, FAM149A, RPSAP70, ADAT1, WASHC5, MBNL3, SLC1A5, CRTC3, ZMYND11, TRAM1L1, CTC-756D1.1, RP11-343C2.9, RAB7B, SGCD, PABPC5, CCSER2, TTYH2, ZSCAN12P1, FNDC1, POPDC1, MBNL1, SLC36A4, PALM2AKAP2, RIF1, GRID1,
RP11-178C3.1, SLC38A1, TPM4, RAD50, CAMSAP1, IL4R, SMC6, ZNF532, PCDHGC3, INO80, DACT1, ANGPT2, DOP1B, NCR3LG1, RIOX2, MTMR2, AMOTL1, SLC7A11, ZNF184, HOMER1, RAB31, RP11-49I11.2, NACAD, COL6A3, TUBB2A,
PRRX1, CAMSAP2, SHLD2, NANP, GABRG1, TARS1, DSTN, PTCHD3P1, RNF216, CTBP2, URB2, KRAS, ICMT, COA7, RWDD4, TMEM43, HSPA8P4, NOTCH3, SLC25A13, RAB10, TTLL1, LRRC8B, PTPRG, OLFM2, CTD-2207O23.12,
CFAP97, CSDE1, AZIN1, KLF13, SANBR, HIPK1, RP11-598P20.3, C21orf91, PYGB, ANKRD50, RP3-355L5.3, SGPL1, SRFBP1, RALGPS2, DICER1, RSU1, CDKL5, FBXO4, NPL, RDX, SQLE, ABLIM1, DLG3, FHIP1A, KIF1B,
KCNE4, ZBTB14, RP11-452D12.1, GAP43, SRPRB, DUSP16, ZMPSTE24, ATXN1, USP46, IL18RAP, ACTR2, PHGDH, RP11-12A20.4, AARS1, ARHGAP21, UGDH, ITGAD, IBTK, CYBB, CCDC6, SRBD1, ELFN1, RRAGC, ZBTB24

Transcription factor: BACH2 (BACH transcriptional regulator 2)
